nitrite reductase (NO-forming) activity
Sus scrofa, Gene Ontology annotations

Catalysis of the reaction: nitric oxide + Fe(III)-[cytochrome c] + H2O = Fe(II)-[cytochrome c] + nitrite + 2 H+.

Identifier: GO:0050421
Synonyms: NO-forming nitrite reductase (cytochrome) activity; NO-forming nitrite reductase activity
Parent terms: is a oxidoreductase activity, acting on other nitrogenous compounds as donors, cytochrome as acceptor; is a nitrite reductase activity
Aspect: molecular function
Evidence codes: IEA electronic annotation

Genes annotated directly (4):
- CYB5B (cytochrome b5 type B): contributes to, IEA
- CBS (cystathionine beta-synthase): enables, IEA
- CYB5R3 (cytochrome b5 reductase 3): contributes to, IEA
- MTARC1 (mitochondrial amidoxime reducing component 1): contributes to, IEA
